Organism: Sus scrofa
Source: Gene Ontology annotations
Aspect: biological process
Evidence codes: IBA biological aspect of ancestor; IEA electronic annotation; ISS sequence or structural similarity

Genes annotated directly (2):
- APOD (apolipoprotein D): involved in, ISS
- MACIR (macrophage immunometabolism regulator): involved in, IBA

Genes annotated directly: involved in, IEA (11):
- F2 (coagulation factor II, thrombin)
- ADCY7 (adenylate cyclase 7)
- HMOX1 (heme oxygenase 1)
- NFKB1 (nuclear factor kappa B subunit 1)
- NFKBIA (NFKB inhibitor alpha)
- TREM2 (triggering receptor expressed on myeloid cells 2)
- CHRNA7 (cholinergic receptor nicotinic alpha 7 subunit)
- ABCD1 (ATP binding cassette subfamily D member 1)
- RELA (RELA proto-oncogene, NF-kB subunit)
- JAK2 (Janus kinase 2)
- ABCD2 (ATP binding cassette subfamily D member 2)

GO term: negative regulation of cytokine production involved in inflammatory response
Any process that stops, prevents or reduces the frequency, rate or extent of cytokine production involved in inflammatory response.
Identifier: GO:1900016
Parent terms: is a negative regulation of cytokine production; is a regulation of cytokine production involved in inflammatory response
Regulates: negatively regulates cytokine production involved in inflammatory response
